# Short rib-polydactyly syndrome type 1

Organism: Homo sapiens
Source: Enrichr library Rare Diseases GeneRIF Gene Lists
Set type: genes associated with a disease
Resource: https://www.ncbi.nlm.nih.gov/gene/about-generif

Genes (16):
CFAP410, CILK1, DYNC2H1, DYNC2I1, DYNC2I2, DYNC2LI1, DYNLT2B, IFT122, IFT140, IFT52, IFT80, KIAA0586, NEK1, TCTN3, WDR19, WDR35
